# H3K27ac T-cell acute lymphoblastic leukemia hg19

Organism: Homo sapiens
Source: Enrichr library ENCODE Histone Modifications 2015
Set type: genes marked by a histone modification in a cell type, from ChIP-seq
Resource: http://genome.ucsc.edu/ENCODE/downloads.html

Genes (2000):
AAR2, AARS1, ABCA17P, ABCA2, ABCF2, ABHD13, ABHD14B, ABHD6, ABI3, ABRAXAS1, ABT1, ABTB1, ACADSB, ACAP1, ACIN1, ACOT8, ACOX1, ACSF2, ACTA2, ACTG1, ACTR2, ACTRT3, ADAMTS6, ADAT2, ADAT3,
ADCK5, ADGRE2, ADH5, ADIPOR1, ADIPOR2, ADSS1, AFG1L, AFG2A, AFG3L1P, AFMID, AFTPH, AGL, AGO3, AGPAT4, AGPAT5, AHCTF1, AHCYL2, AHSA1, AK9, AKAP10, AKAP7, AKAP9, AKIRIN2-AS1, AKT1, ALG1,
ALG10B, ALG11, ALG2, ALG6, ALKBH3, ALKBH4, ALS2, AMACR, AMIGO3, AMMECR1L, AMN1, ANAPC1, ANAPC2, ANAPC7, ANKDD1A, ANKHD1, ANKHD1-EIF4EBP3, ANKIB1, ANKLE2, ANKRD24, ANKRD26, ANKRD27, ANKRD31, ANKRD34A, ANKRD54,
ANXA4, AOPEP, AP1B1, AP1M1, AP3B1, AP3M1, AP5M1, AP5Z1, APBB1, APBB3, APOBEC3C, APOM, APTX, ARAF, AREL1, ARFGEF2, ARHGAP10, ARHGAP30, ARHGAP42, ARHGEF6, ARID4A, ARL1, ARL15, ARL2BP, ARL4D,
ARL6, ARMC2, ARMC5, ARMC7, ARMCX3, ARMH3, ARSA, ARVCF, ASB8, ASB9, ASCC2, ATF6, ATG9A, ATM, ATP1B1, ATP23, ATP5F1D, ATP6AP2, ATP6V1D, ATP6V1E1, ATP8B2, ATRIP, ATRX, AUNIP, AURKAIP1,
AVEN, AXDND1, AZIN2, B3GALNT2, B9D1, B9D2, BACC1, BAIAP2, BBIP1, BBLN, BBS1, BBS2, BBS4, BBS9, BCAS2, BCAS3, BCCIP, BCKDHB, BCKDK, BCL2L13, BCLAF1, BCS1L, BICDL3P, BICRA, BIRC2,
BLM, BLOC1S5, BLOC1S5-TXNDC5, BLVRA, BMAL1, BMS1P4, BOD1L1, BORCS7, BORCS7-ASMT, BORCS8, BORCS8-MEF2B, BPGM, BPHL, BPNT1, BRCA1, BRCC3, BRD10, BRIX1, BTBD10, BTBD6, BTD, BZW2, C10orf88, C11orf68, C12orf42,
C14orf119, C17orf75, C19orf12, C19orf25, C19orf44, C19orf47, C19orf73, C1orf56, C1R, C20orf203, C20orf96, C21orf91, C22orf15, C2CD3, C2orf42, C2orf68, C3AR1, C3orf38, C5orf15, C5orf22, C6orf120, C8orf33, C8orf82, CA11, CABIN1,
CACFD1, CACTIN, CAHM, CALCOCO1, CALR3, CAMK1D, CAMK2D, CAMSAP1, CAND2, CANX, CAPN15, CAPS2, CARD8-AS1, CARMIL3, CASP5, CASP8AP2, CASTOR3P, CATSPERE, CBY3, CCAR2, CCDC102A, CCDC124, CCDC134, CCDC137, CCDC141,
CCDC146, CCDC171, CCDC180, CCDC181, CCDC191, CCDC28A, CCDC32, CCDC43, CCDC6, CCDC82, CCDC9, CCNG1, CCNJL, CCNT2, CCNYL1, CCT5, CCT6A2P, CCT6B, CCZ1B, CD2BP2, CD3D, CD55, CD63, CDC14A, CDC23,
CDC26, CDC37L1, CDC42SE1, CDC6, CDIN1, CDK11A, CDK11B, CDON, CEBPZ, CECR3, CENPQ, CEP104, CEP162, CEP19, CEP290, CEP41, CEP44, CEP57, CEP57L1, CEP63, CEP72, CEP83, CEP89, CERS5, CERS6,
CETN3, CFAP36, CFAP53, CFAP68, CGGBP1, CGN, CHAMP1, CHCHD10, CHCHD6, CHCHD7, CHERP, CHIC1, CHMP1A, CHMP2B, CHN1, CHRNA5, CHRNA6, CHST7, CHTF18, CIAO1, CIAPIN1, CIB1, CIMIP5, CINP, CIPC,
CISD3, CIZ1, CLBA1, CLCN7, CLEC12A, CLEC4A, CLHC1, CLIC2, CLOCK, CLP1, CLTC, CLUHP3, CMC4, CMPK1, CMSS1, CNNM2, CNNM3, CNST, COA6, COA7, COG3, COG8, COIL, COMMD1, COMMD10,
COMMD2, COMMD9, COPB2, COPG1, COPS7B, COPZ1, COQ10B, COQ4, COQ5, COQ9, COX4I1, COX6A1, COX7A2, COXFA4, CPA6, CPAP, CPEB2, CPLANE1, CPLANE2, CPSF4, CPSF7, CREBL2, CRELD1, CRIPT, CRLF2,
CRTC1, CRYZ, CSTB, CSTF2, CSTPP1, CTC1, CTLA4, CTNS, CTSG, CTSO, CTSS, CTTNBP2NL, CUTC, CWF19L1, CWF19L2, CXCR3, CYB561D2, CYB5D1, CYB5R1, CYLD, CYP4V2, CYSLTR1, DAAM1, DAD1, DAGLB,
DAZAP2, DBF4B, DCAF6, DCAKD, DCBLD2, DCDC1, DCLK3, DCTN5, DDX11L2, DDX12P, DDX19A, DDX42, DDX49, DDX50, DDX51, DDX59, DDX6, DDX60, DEAF1, DEFB4A, DENND1B, DENND1C, DERA, DERL2, DESI1,
DET1, DFFB, DGCR6L, DHRS11, DHRS4, DHRS4L1, DHTKD1, DHX57, DHX58, DIS3, DIS3L2, DISC1, DISP1, DISP3, DMAC2L, DMAP1, DNAAF10, DNAAF5, DNAI4, DNAJA1, DNAJA3, DNAJB2, DNAJB4, DNAJB9, DNAJC12,
DNAJC18, DNAJC19, DNAJC24, DNAJC27, DNAJC27-AS1, DNAJC28, DNAJC8, DNAL4, DNASE1L1, DNPEP, DNPH1, DOCK4, DOCK7, DORIP1, DPAGT1, DPEP2, DPM1, DPP9, DPY19L1, DPY19L3, DPY19L4, DPY30, DRAM1, DRAP1, DRC4,
DSTYK, DTD2, DTWD1, DTWD2, DTX3, DTYMK, DUSP1, DUSP10, DUSP5, DVL1, DYNLT2B, DYNLT3, DYRK3, E2F1, E2F6, EAPP, EBP, ECD, ECE1, ECH1, ECHS1, EDC3, EEF1AKMT2, EEF1G, EEIG2,
EFCAB7, EFHC1, EFHD1, EFNB1, EIF1AY, EIF2AK2, EIF2S3, EIF3F, EIF3H, EIF4E2, EIF4ENIF1, EIF4G3, EIF6, ELK1, ELMO2, ELMOD3, ELOA, ELP2, ELP3, ELP4, EMC4, EMC6, EMC8, EMC9, EML3,
EML5, EMSY, ENTPD3-AS1, EPG5, ERAL1, ERBB2, ERBB3, ERCC1, ERCC6L2-AS1, ERCC8, ERI3, ERICH6, ERMP1, ERN1, ERP44, ESR2, ESRRA, ETHE1, EVA1B, EXD2, EXOC5, EXOC8, EXOSC5, EXTL3, FAF1,
FAM149B1, FAM156A, FAM161B, FAM162A, FAM168B, FAM171B, FAM174A, FAM185A, FAM194C, FAM227B, FAM229B, FAM24B, FAM24B-CUZD1, FAM32A, FAM3C, FAM53A, FAM76A, FAM86C1P, FAM86DP, FAM86EP, FAM86FP, FAM86HP, FAM91A1, FANCA, FANCB,
FASN, FASTKD2, FBF1, FBXL12, FBXL18, FBXL20, FBXL6, FBXL9P, FBXO11, FBXO25, FBXO30, FBXO4, FBXW9, FCF1, FDXR, FEM1A, FGFR1OP2, FHIP1B, FHIP2B, FHL1, FHOD1, FIG4, FKTN, FLAD1, FLCN,
FLJ21408, FLVCR1, FLVCR1-DT, FLYWCH2, FMC1, FMO4, FNDC11, FRA10AC1, FRAT1, FRMPD2, FTL, FTSJ1, FZD1, GABARAPL1, GABPB2, GADL1, GAL3ST4, GALE, GALK2, GAN, GANAB, GARIN5A, GATAD1, GATB, GATC,
GATD1, GCN1, GDAP1, GDAP2, GDPD1, GDPD5, GEMIN2, GEN1, GGCX, GIN1, GIPC1, GIPR, GLA, GLB1L2, GLCE, GLE1, GLIPR1L1, GLMP, GMPPB, GNS, GOLGB1, GOLM2, GOLT1B, GON7, GOPC,
GOT1, GPAM, GPATCH4, GPC4, GPKOW, GPS1, GRINA, GRK3, GRWD1, GSS, GSTO2, GTF2E1, GTF2F1, GTF2F2, GTF2H2C, GTF2H2C_2, GTF2H5, GTF2I, GTF2IRD1, GTF3C1, GTF3C2, GTPBP1, GTPBP2, GTPBP4, GUCD1,
GUSBP2, GYS1, HACD1, HACL1, HARS1, HARS2, HAUS2, HAUS6, HAUS7, HAUS8, HAX1, HBP1, HCST, HDGFL2, HDHD2, HEATR5A, HECTD1, HELB, HELZ2, HERC3, HEXA, HEXA-AS1, HIF1AN, HIGD2B, HINFP,
HIP1, HLA-H, HMBOX1, HMGN2, HNRNPA1L2, HNRNPH2, HP1BP3, HPCAL1, HSD17B10, HSPA4, HSPA6, HSPBP1, HTT, HYAL3, HYCC1, ICAM3, ID1, ID2, IDH3B, IDUA, IFI44L, IFI6, IFIT1, IFIT5, IFITM2,
IFT22, IFT38, IFT52, IFT56, IFT57, IFT70A, IGHMBP2, IKBKB, IKZF5, IL12RB1, IL17RC, IL2RB, IL6ST, ILDR2, ILF2, IMPA1, IMPDH1, INO80, INPP5F, INTS13, INTS15, IP6K1, IPO4, IPPK, IQCE,
IQCK, IQGAP2, IREB2, IRF2BPL, ISCA2, ISOC2, IST1, ITFG1, ITGB1, ITGB3BP, ITPKB, ITPR3, JAGN1, JAK3, JAZF1-AS1, JMJD4, JOSD1, JPX, JRKL, KAT7, KBTBD2, KBTBD4, KCNQ5, KCTD10, KCTD13,
KCTD18, KCTD5, KGD4, KHDC4, KIAA0319L, KIAA0513, KIAA0825, KIAA1191, KIAA1586, KIF13B, KIF1B, KIF24, KIF3B, KIFC2, KIRREL2, KLC4, KLHL2, KLHL22, KLRB1, KMT5A, KRIT1, KRT10-AS1, KRTCAP2, LAGE3, LAMTOR4,
LANCL1, LARP1B, LCLAT1, LCMT1, LDAH, LIAT1, LIG4, LIMK2, LINC00173, LINC00240, LINC00339, LINC00471, LINC03040, LIPT2, LITAF, LLGL1, LOC100128398, LOC100128822, LOC100128881, LOC100129361, LOC100130231, LOC100130522, LOC100130950, LOC100131347, LOC100132352,
LOC100132774, LOC100233209, LOC100240735, LOC100271836, LOC100289511, LOC100499484, LOC100505666, LOC100505738, LOC100506083, LOC100506233, LOC100506474, LOC100506874, LOC100507053, LOC100507564, LOC100507567, LOC100859930, LOC139201, LOC144486, LOC148413, LOC155060, LOC219347, LOC220729, LOC257396, LOC283683, LOC284023,
LOC284385, LOC284408, LOC284440, LOC284648, LOC285965, LOC375190, LOC389765, LOC391322, LOC399815, LOC400604, LOC401074, LOC401397, LOC401588, LOC439994, LOC440288, LOC441177, LOC441242, LOC554206, LOC641298, LOC642852, LOC643770, LOC645513, LOC646762, LOC728024, LOC728558,
LOC728613, LOC728723, LOC729506, LOC731223, LOC91450, LOC93622, LOC96610, LPAR5, LPCAT3, LRCH1, LRCH3, LRFN3, LRIG2, LRRC34, LRRC40, LRRC46, LRRC57, LRRFIP2, LRWD1, LSP1, LTA4H, LTC4S, LURAP1, LYRM2, LYRM7,
LYSET, LYSMD1, LZTR1, MACROD1, MAD2L1, MAFG-AS1, MAGOH, MALT1, MAML1, MAP2K5, MAP3K11, MAP3K3, MAP3K7, MAP3K8, MAP3K9, MAPK10, MAPK11, MAPK1IP1L, MARCHF8, MARF1, MBLAC1, MBOAT2, MBOAT7, MBTD1, MC1R,
MCAT, MCM3AP, MDGA1, MDH1B, MDM2, MEAF6, MEAK7, MECR, MED1, MED11, MED22, MED28, MED31, MED6, MELTF, METAP1D, METTL1, METTL17, METTL25, METTL26, METTL27, METTL2A, MEX3A, MFSD6, MGC16275,
MIB2, MICU2, MIER1, MIGA2, MINDY3, MIR1184-1, MIR1184-2, MIR1184-3, MIR1276, MIR1538, MIR1908, MIR23A, MIR25, MIR3165, MIR3178, MIR3184, MIR3656, MIR365A, MIR3909, MIR423, MIR4263, MIR4479, MIR4523, MIR4651, MIR4665,
MIR4754, MIR484, MIR639, MIR658, MIR762, MIR766, MIR93, MIRLET7I, MIS18A, MISO1, MLKL, MLL4, MLLT11, MMAA, MMAB, MMGT1, MMP9, MMUT, MOAP1, MOCS2, MON2, MOSMO, MPHOSPH10, MPV17L2, MPZL3,
MRM1, MRM3, MRNIP, MROCKI, MROH8, MRPL1, MRPL10, MRPL2, MRPL21, MRPL39, MRPL45, MRPL45P2, MRPL46, MRPL47, MRPL55, MRPL9, MRPS11, MRPS12, MRPS14, MRPS15, MRPS18C, MRPS21, MRPS23, MRPS24, MRPS7,
MRTFA, MSANTD4, MT1X, MTCP1, MTERF3, MTERF4, MTF1, MTFR2, MTG2, MTHFSD, MTIF2, MTO1, MTOR, MTRF1, MVK, MXD1, MXD4, MYBBP1A, MYL12A, MYL12B, MYLK-AS1, MYNN, MYO9A, MYORG, MYPOP,
N4BP2, NAA15, NAA60, NAA80, NAGA, NAGPA, NANS, NAPEPLD, NAPRT, NARF, NAT14, NAT9, NBEAL1, NCAPD2, NCK1, NCKAP5L, NDE1, NDOR1, NDRG1, NDUFA11, NDUFA3, NDUFAF2, NDUFAF7, NDUFAF8, NDUFB11,
NDUFS3, NDUFS5, NDUFS7, NDUFV3, NECAP1, NEDD9, NEGR1, NEIL2, NEK1, NEK10, NEK4, NEK9, NELFB, NEMP1, NFAT5, NFKBIB, NFKBIZ, NFS1, NGDN, NIBAN3, NICN1, NIF3L1, NIPBL, NLN, NLRP3,
NMT1, NOC4L, NOCT, NOL11, NOL6, NOP10, NOP53, NOSIP, NPAT, NPHP4, NR1H2, NR4A3, NRON, NSMCE3, NT5C3B, NTPCR, NUBP1, NUBPL, NUDT16L1, NUMA1, NUP133, NUP155, NUP214, NVL, NXF3,
NXPE3, OASL, ODF2L, OGN, ONECUT1, OPA1, OPA3, OR4K15, ORC2, ORC6, ORMDL1, OSBPL7, OSCP1, OSGEPL1, OSTM1, OXLD1, OXSR1, P2RY10, P2RY14, PABIR1, PABPC1L, PACRGL, PACS2, PAF1, PAK1IP1,
PALS1, PARK7, PARP15, PARP3, PARS2, PBX3, PCBP1, PCDHGC3, PCGF6, PCIF1, PCNP, PCYOX1, PCYT1A, PDCD10, PDCD2L, PDCL3, PDGFRB, PDHA1, PDHB, PDHX, PDLIM2, PDLIM7, PDP1, PDSS2, PEAK1,
PEBP1, PELI3, PEMT, PEPD, PEX1, PEX10, PEX13, PEX16, PEX26, PEX3, PEX39, PEX6, PEX7, PFDN5, PFKM, PGAP1, PGAP3, PHC1, PHF11, PHF2, PHF5A, PHKA2, PHLDA3, PIAS3, PIBF1,
PIF1, PIGC, PIGF, PIGK, PIGM, PIGP, PIGS, PIGX, PIK3CA, PIMREG, PIN4, PLCL1, PLD3, PLEKHM1P1, PLEKHM3, PLOD1, PLOD3, PLSCR3, PLXNC1, PMS2, PMS2P4, PMVK, PNRC2, POLDIP2, POLH,
POLQ, POLR1C, POLR1G, POLR2C, POLR2I, POLR2J, POLR2J3, POLR2J4, POLR2K, POLR2L, POLR3F, POLR3GL, POLR3K, POM121C, POMP, POP4, POP5, POR, PORCN, POU3F2, PPBP, PPCDC, PPFIBP1, PPIB, PPIH,
PPIL2, PPIL3, PPM1H, PPOX, PPP1CB, PPP1R21, PPP1R7, PPP2R3C, PPP2R5C, PPP2R5D, PQBP1, PRAF2, PRCC, PRDM10, PRDM10-DT, PREPL, PRF1, PRICKLE3, PRKACB, PRL, PRMT2, PRNP, PROCA1, PRR12, PRRT4,
PRTFDC1, PSMA5, PSMB6, PSMC3IP, PSME3, PTCD1, PTOV1, PTPDC1, PTPN23, PTRH1, PWP1, PXMP4, PXN, PYHIN1, QARS, QPCTL, QRSL1, QSOX1, QTRT2, R3HDM1, R3HDM4, RAB11FIP2, RAB27A, RAB27B, RAB2B,
RAB4B, RAB4B-EGLN2, RAB9B, RABEP2, RABEPK, RABGAP1L, RABGEF1, RABL3, RACGAP1, RAD17, RAD52, RAET1K, RALB, RAMAC, RANBP2, RASGEF1B, RASSF7, RBIS, RBM10, RBM12B-AS1, RBM15B, RBM18, RBM19, RBM23, RBM25,
RBM27, RBM34, RBM42, RBM8A, RBMX2, RBSN, RDM1, RECQL, REEP2, REEP5, RELA, RELL1, RER1, RETN, RETNLB, RFESD, RFK, RFX1, RFX7, RGS1, RGS2, RHEBL1, RHOT1, RIC8A, RIGI,
RIMKLB, RIMOC1, RINL, RMDN3, RMND5B, RMP64, RNASEH2A, RND1, RNF121, RNF123, RNF130, RNF138P1, RNF144A, RNF149, RNF169, RNF170, RNF181, RNF19B, RNF20, RNF24, RNF25, RNF26, RNPC3, ROM1, RPA1,
RPAP1, RPAP3, RPF2, RPL18, RPL23AP82, RPL35A, RPL7A, RPL7L1, RPL9, RPP25L, RPP40, RPS12, RPS2, RPS28, RPS6KA4, RPS6KB1, RRM2, RRN3, RRP7A, RRP7BP, RSPH3, RTN4IP1, RTTN, RUFY1, RUNX3,
RUSC1-AS1, RUSF1, RWDD2A, RWDD3, RWDD4, SAFB, SAMD4A, SANBR, SAP30BP, SAR1B, SARNP, SART1, SCAMP1, SCAMP2, SCAMP4, SCAP, SCFD1, SCLY, SCMH1, SCNM1, SCYL2, SCYL3, SDF2, SDHAF4, SDHAP3,
SDHD, SEC11C, SEC22A, SEC22C, SEC23A, SELENOF, SELENOO, SEMA4F, SENP1, SENP2, SENP7, SEPTIN2, SEPTIN7P2, SEPTIN7P9, SERAC1, SERP1, SETD4, SF3B2, SF3B5, SF3B6, SFR1, SGPL1, SGTB, SH2B1, SH3BGR,
SHARPIN, SHFL, SHOC2, SHPK, SIPA1L3, SIRT2, SIRT5, SKA3, SKAP2, SKIC8, SLA, SLA2, SLAMF6, SLC12A2-DT, SLC12A5, SLC12A9, SLC15A4, SLC16A10, SLC16A2, SLC16A3, SLC16A5, SLC17A5, SLC19A1, SLC19A2, SLC25A15,
SLC25A19, SLC25A33, SLC25A42, SLC25A44, SLC25A53, SLC26A2, SLC27A1, SLC29A3, SLC2A6, SLC30A1, SLC30A6, SLC30A7, SLC33A2, SLC35A2, SLC35B1, SLC35D4, SLC35E2B, SLC38A10, SLC38A12, SLC38A6, SLC38A9, SLC39A1, SLC39A13, SLC4A1AP, SLC52A2,
SLC5A6, SLC68A1, SLC7A11, SLF1, SLIRP-OT1, SMAP1, SMARCB1, SMARCE1, SMC6, SMG5, SMG7-AS1, SMIM14, SMIM26, SMIM7, SMIM8, SMO, SMPD1, SMPD4, SMURF1, SMYD4, SNAPC5, SNF8, SNORA13, SNORA21, SNORA27,
SNORA50C, SNORA69, SNORA80B, SNORD27, SNORD42B, SNORD45C, SNORD46, SNORD50B, SNORD58C, SNRNP27, SNRNP40, SNRPD2, SNRPG, SNU13, SNUPN, SNX30, SNX32, SOBP, SOCS5, SP140L, SP2, SPAG5, SPAG7, SPARC, SPATA2L,
SPATA33, SPCS1, SPEF2, SPG21, SPMIP4, SPNS1, SPRING1, SPRY2, SPRYD3, SPSB3, SPSB4, SRGAP3, SRSF11, SSBP1, SSNA1, ST3GAL3, STAG3, STAG3L3, STAG3L4, STAMBP, STAP1, STAP2, STARD10, STARD9, STAT2,
STAT3, STAU2, STIL, STIP1, STK11IP, STK32B, STK36, STMP1, STON1-GTF2A1L, STRA13, STRADA, STRBP, STRIP1, STRIP2, STRN, STT3A, STX2, STX4, STX7, STX8, SUGP1, SUMO1P1, SUPT5H, SUPT6H, SUPT7L,
SURF6, SUV39H2, SWT1, SYF2, SYNGR1, SYNJ2BP, SYNJ2BP-COX16, SYVN1, TACO1, TADA3, TAF13, TAF15, TAF1A, TAF4, TAF6, TAF6L, TAF9B, TAPBPL, TARBP2, TARS2, TAX1BP3, TBC1D23, TBKBP1, TBL1X, TBL3,
TCP1, TCTN1, TCTN2, TDG, TDP1, TDRG1, TECPR2, TECR, TEFM, TEP1, TFAM, TFB1M, TFB2M, TFEC, TFIP11, THAP2, THAP5, THRAP3, THSD1P1, THYN1, TIFA, TIGAR, TIGD6, TIMM17A, TIMM21,
TIMM22, TIMM29, TIMM44, TIMM8B, TIPE1, TK1, TLCD3A, TLE3, TLNRD1, TLR3, TLR9, TM2D2, TMA7, TMCO1, TMED1, TMED4, TMEM116, TMEM120B, TMEM126A, TMEM126B, TMEM128, TMEM138, TMEM141, TMEM143, TMEM147,
TMEM14A, TMEM14B, TMEM160, TMEM167A, TMEM169, TMEM170B, TMEM203, TMEM205, TMEM230, TMEM231, TMEM39A, TMEM50A, TMEM53, TMEM65, TMEM71, TMEM79, TMEM80, TMEM87A, TMEM87B, TMEM91, TMEM9B, TMPPE, TMTC3, TMUB2, TNFRSF10B,
TNFRSF12A, TNFRSF14, TNFRSF21, TNKS2, TNPO1, TNS2, TOMM22, TOMM40, TOP2B, TOP6BL, TP53BP1, TP53INP2, TP53TG1, TP73, TPR, TRAF5, TRAIP, TRAK2, TRAP1, TRAPPC11, TRAPPC13, TRAPPC2B, TRAPPC6B, TRAPPC8, TRERF1,
TRIAP1, TRIM32, TRIM35, TRIM38, TRIM4, TRIP4, TRIP6, TRMT10C, TRMT11, TRMT5, TRMT61B, TRPC1, TRPM2, TSG101, TSLIG2, TSLIG3C, TSN, TSPYL3, TSTD1, TTBK2, TTC14, TTC27, TTC28-AS1, TTC8, TTI2,
TTPAL, TUBA1C, TUBB4B, TUBE1, TUBG1, TUBG2, TUBGCP4, TUBGCP6, TUFM, TVP23B, TWF1, TXN2, TXNDC12, TYK2, TYW5, UAP1, UBA6, UBAC1, UBE2D4, UBE2Q2P1, UBE4A, UBL5, UBL7, UBN2, UBR4,
UBR7, UBXN2A, UCHL5, UFD1, ULK3, UMODL1-AS1, UQCC6, UQCR10, UQCRQ, URB1, URB1-DT, URGCP, URM1, UROD, USE1, USF1, USF3, USP18, USP28, USP34, USP46, USP6NL, USP8, USP9X, USP9Y,
UST, UTP25, VAMP2, VASP, VCF1, VCF2, VCL, VCPKMT, VIRMA, VKORC1, VMA22, VPS13B, VPS16, VPS25, VPS28, VPS33A, VPS35L, VPS37C, VPS4A, VPS4B, VPS50, VPS53, VPS54, VRK2, VRK3,
VSIG10, VTI1A, VWA8, WARS2, WASHC2A, WASHC2C, WASHC2EP, WBP11, WBP2, WDFY2, WDR19, WDR27, WDR3, WDR31, WDR4, WDR48, WDR55, WDR5B, WDR70, WDR73, WDR75, WDR76, WDR90, WDR91, WHAMMP3,
WIPF2, WWC3, XAB2, XPR1, XRCC1, XRCC4, XRCC6, XYLB, YAE1, YAF2, YIF1B, YIPF1, YIPF2, YIPF3, YIPF4, YIPF6, YJU2B, YKT6, YWHAH-AS1, YY1, ZBED6, ZBED8L, ZBTB20, ZBTB40, ZBTB5,
ZC3H10, ZC3H18, ZCCHC4, ZDHHC15, ZFAND4, ZFAT, ZFC3H1, ZFHX2, ZFP28, ZFP69, ZFTRAF1, ZFX, ZFY, ZFYVE1, ZFYVE26, ZFYVE9, ZIK1, ZKSCAN4, ZNF10, ZNF133, ZNF134, ZNF135, ZNF142, ZNF155, ZNF16,
ZNF174, ZNF177, ZNF18, ZNF182, ZNF189, ZNF213, ZNF221, ZNF222, ZNF223, ZNF225, ZNF226, ZNF23, ZNF252P, ZNF252P-AS1, ZNF260, ZNF263, ZNF266, ZNF271P, ZNF273, ZNF274, ZNF283, ZNF284, ZNF286A, ZNF286B, ZNF304,
ZNF317, ZNF318, ZNF321P, ZNF324, ZNF333, ZNF346, ZNF347, ZNF350, ZNF354A, ZNF382, ZNF391, ZNF41, ZNF416, ZNF419, ZNF420, ZNF426, ZNF429, ZNF43, ZNF440, ZNF442, ZNF446, ZNF451, ZNF460, ZNF468, ZNF470,
ZNF484, ZNF490, ZNF512, ZNF514, ZNF517, ZNF527, ZNF529, ZNF546, ZNF547, ZNF559-ZNF177, ZNF564, ZNF565, ZNF566, ZNF57, ZNF571, ZNF573, ZNF577, ZNF585A, ZNF586, ZNF589, ZNF594, ZNF606, ZNF611, ZNF613, ZNF614,
ZNF615, ZNF620, ZNF622, ZNF623, ZNF625, ZNF625-ZNF20, ZNF639, ZNF653, ZNF658, ZNF667, ZNF672, ZNF677, ZNF680, ZNF684, ZNF69, ZNF70, ZNF700, ZNF724, ZNF727, ZNF747, ZNF763, ZNF764, ZNF77, ZNF773, ZNF774,
ZNF777, ZNF780B, ZNF782, ZNF784, ZNF785, ZNF79, ZNF791, ZNF81, ZNF813, ZNF815P, ZNF830, ZNF837, ZNF843, ZNF845, ZNF846, ZNG1C, ZNG1E, ZNHIT1, ZNHIT3, ZRSR2, ZSCAN20, ZSCAN21, ZSCAN23, ZW10, ZWILCH
